Organism: Homo sapiens
Source: miEAA, miRTarBase mature

microRNAs (12):
hsa-miR-125a-5p, hsa-miR-1260b, hsa-miR-181d-5p, hsa-miR-18a-3p, hsa-miR-204-5p, hsa-miR-222-3p, hsa-miR-3177-3p, hsa-miR-378a-3p, hsa-miR-484, hsa-miR-615-3p, hsa-miR-744-5p, hsa-miR-92a-3p

microRNA set: ENO1
